GLI2 (GLI family zinc finger 2)
Homo sapiens, ChEA3 tissue library, muscle

Content: genes co-expressed with the factor in samples of this tissue

Co-expressed genes (299):
TTYH3, FAM171A1, SH3BP4, MYADM, MARVELD1, SCARF2, SERPINH1, FGD1, SRC, MYO9B, PCNX3, CREB3L2, KCTD15, XXYLT1, ZNF618, MAGED1, KCTD10, KIRREL1, TMEM214, GNB1, PLEKHG2, TRAF3, FKBP10, CD276, PLXNA3,
SLC7A1, PXDN, LRRC8A, PTPN9, TGFB1I1, C11orf24, CHSY1, PLOD3, GPR107, USB1, LRRC41, ARF3, TLCD3A, BET1L, NT5DC2, SLC25A22, CDR2L, MTHFD1L, EXT1, CKAP4, ERF, SKI, LPCAT1, CNN2, TMEM184B,
COLGALT1, NECTIN2, GNA12, AFAP1, SH3PXD2B, CLSTN1, FSCN1, ARFGAP1, RAI1, PYCR1, AMPD2, KIF3C, SEC24D, SEC16A, ZMIZ1, CCN2, ZNF469, RUSF1, KLF16, KDELR1, P3H1, TFG, GORASP2, DBN1, SLC35C1,
PTPRF, CHST14, VAV2, ADM2, CHPF, AGRN, ARHGAP23, PACS1, NRSN2, RBM15B, SLC35A2, IMPDH1, PIEZO1, SLC39A7, TCF3, POFUT2, CANT1, FZD8, SEC61A1, CMTM3, EEIG1, ECE1, PLXNB2, GLI3, FOXO3B,
SLC38A12, GANAB, CMIP, MAGED4B, ARCN1, WLS, RAB31, KIAA0753, ATXN7L3, LUZP1, SERP1, TGFB1, TNFRSF10B, SHB, KDELR2, UBE2J1, P3H4, SND1, MPZL1, P3H3, ARHGEF10, DAP, SLC38A10, PRAF2, SYDE1,
SLC52A2, SEPTIN8, CDC42BPB, ZYX, YWHAZ, VASP, AP2A2, RNF145, COL5A1, LMF2, GATAD2A, MOGS, GNAI2, ELF4, GATA6, FURIN, SACK1H, PCGF2, BCL9L, MYH10, CHPF2, COL1A1, FBLIM1, SLC1A5, CASK,
ENC1, LASP1, SPRED2, TLNRD1, ARHGEF17, HDAC7, GRIN2D, TRIM46, CREB3L1, MFAP2, TM9SF4, ANKRD11, MEIS3, RRBP1, REEP4, DCAF7, GJA1, SGPL1, PRXL2B, WIZ, LDOC1, MBOAT7, ZNF697, PRMT2IP, DACT1,
SLC25A6, MAPK7, LAMB1, ROBO1, ARHGDIA, WDR1, PTBP1, HM13, SEMA5A, ALG2, MICAL2, NID2, SLC6A9, ABL1, EFNB1, ACTN1, B3GALT6, ELOVL5, ADGRL2, SIPA1L1, TRIM27, NACC1, SPINDOC, AMOTL2, ARHGAP1,
MEX3D, NCS1, RAI14, ANKS6, CSK, PHF13, EFNA4, CBARP, ZDHHC9, SLC37A3, TRPV4, TRERF1, RPN2, MTCH1, LRRC59, CDH11, RAVER1, PPRC1, ADAMTS12, JADE3, ATP13A1, GPR161, DDOST, HEG1, LLGL1,
KIF7, LRFN4, RIC8A, PDIA3, UBE2Z, GNB2, SH3GL1, P4HB, ZSWIM4, C17orf100, FADS2, NOL4L, CDR2, TMED9, NID1, YKT6, APBA2, CACNG7, IP6K1, CTIF, MMP16, SLC31A1, SURF4, ADGRA2, TRAF4,
RAB34, SYNGAP1, TXNDC5, AP2M1, ZNF275, SAMD4B, RGL1, AL034550.1, BMP1, EXT2, TMEM39A, ITM2C, TNFRSF21, EHD1, HYAL2, DVL3, ADNP2, SCAMP2, CTNND1, WASF2, TNFAIP1, C1orf159, KCTD17, C17orf107, RNF4,
COL1A2, FZD2, ZBTB9, B4GALT1, MED22, EPHB2, MBTPS1, TPBG, RPP25, NISCH, ADAMTS10, PRRC1, SEC63, HNRNPUL1, NDOR1, XPO6, GPC6, HNRNPA0, SCAMP4, MARCKSL1, NDST1, RCE1, RAB5C, CDH24
